GO term: regulation of nephron tubule epithelial cell differentiation
Species: Canis lupus familiaris
Database: Gene Ontology annotations
Description: Any process that modulates the frequency, rate or extent of nephron tubule epithelial cell differentiation.
Identifier: GO:0072182
Parent terms: is a regulation of epithelial cell differentiation involved in kidney development
Regulates: regulates nephron tubule epithelial cell differentiation
Child terms with annotated genes: negative regulation of nephron tubule epithelial cell differentiation (1); regulation of metanephric nephron tubule epithelial cell differentiation (1); positive regulation of nephron tubule epithelial cell differentiation (1)
Aspect: biological process
Evidence codes: IEA electronic annotation

Genes annotated directly (2):
- CTNNB1 (catenin beta 1): involved in, IEA
- GATA3 (GATA binding protein 3): involved in, IEA

Further genes annotated to more specific terms (3):
- LHX1 (LIM homeobox 1)
- LIF (LIF interleukin 6 family cytokine)
- OSR1 (odd-skipped related transcription factor 1)
